# GO0045880 positive regulation of smoothened signaling pathway

Organism: Mus musculus
Source: miEAA, miRWalk GO mature

microRNAs (10):
mmu-miR-324-5p mmu-miR-466h-5p mmu-miR-326-3p mmu-miR-9-5p mmu-miR-7b-5p mmu-miR-181b-5p mmu-miR-17-5p mmu-miR-125b-5p mmu-miR-425-5p mmu-miR-181a-5p
